IER2
Homo sapiens, miEAA, NPInter mature

microRNAs (27):
- hsa-miR-101-3p
- hsa-miR-1224-3p
- hsa-miR-125a-3p
- hsa-miR-125b-1-3p
- hsa-miR-149-3p
- hsa-miR-186-3p
- hsa-miR-221-3p
- hsa-miR-2355-5p
- hsa-miR-30a-3p
- hsa-miR-30b-3p
- hsa-miR-30c-1-3p
- hsa-miR-30d-3p
- hsa-miR-30e-3p
- hsa-miR-3192-5p
- hsa-miR-330-3p
- hsa-miR-379-3p
- hsa-miR-4319
- hsa-miR-488-3p
- hsa-miR-495-3p
- hsa-miR-504-5p
- hsa-miR-544b
- hsa-miR-548d-3p
- hsa-miR-548m
- hsa-miR-615-3p
- hsa-miR-665
- hsa-miR-885-3p
- hsa-miR-936
